microRNA set: Epstein-Barr virus infection (part 2 of 2)
Species: Homo sapiens
Database: miEAA, KEGG mature

microRNAs, continued:
hsa-miR-138-1-3p, hsa-miR-3158-5p, hsa-miR-1179, hsa-miR-99b-3p, hsa-miR-320c, hsa-miR-3678-3p, hsa-miR-4724-5p, hsa-miR-744-5p, hsa-miR-33a-3p, hsa-miR-7111-3p, hsa-miR-7109-5p, hsa-miR-23b-5p, hsa-let-7g-5p, hsa-miR-218-5p, hsa-miR-1208, hsa-miR-6833-3p, hsa-miR-6086, hsa-miR-3192-3p, hsa-miR-6506-5p, hsa-miR-654-5p, hsa-miR-3064-3p, hsa-miR-378f, hsa-miR-8071, hsa-miR-4742-5p, hsa-miR-1293,
hsa-miR-4638-3p, hsa-miR-6769a-3p, hsa-miR-1909-3p, hsa-miR-1250-3p, hsa-miR-4699-3p, hsa-miR-1226-3p, hsa-miR-506-3p, hsa-miR-6815-5p, hsa-miR-516b-3p, hsa-miR-4433b-3p, hsa-miR-4762-5p, hsa-miR-3194-5p, hsa-miR-6845-5p, hsa-miR-3126-5p, hsa-let-7d-5p, hsa-miR-4495, hsa-miR-106b-5p, hsa-miR-205-3p, hsa-miR-6503-5p, hsa-miR-520a-3p, hsa-miR-5591-3p, hsa-miR-302a-3p, hsa-miR-579-3p, hsa-miR-378a-5p, hsa-miR-676-5p,
hsa-miR-3918, hsa-miR-4284, hsa-miR-5007-5p, hsa-miR-183-5p, hsa-miR-3133, hsa-miR-3191-5p, hsa-miR-6812-3p, hsa-miR-4735-3p, hsa-miR-10a-5p, hsa-miR-3140-5p, hsa-miR-4450, hsa-miR-1272, hsa-miR-1180-3p, hsa-miR-4325, hsa-miR-181a-5p, hsa-miR-6765-3p, hsa-miR-92b-3p, hsa-miR-6823-3p, hsa-miR-6860, hsa-miR-6792-3p, hsa-miR-4667-3p, hsa-miR-1299, hsa-miR-380-3p, hsa-miR-4310, hsa-miR-1271-5p,
hsa-miR-4784, hsa-miR-548ao-5p, hsa-miR-4288, hsa-miR-6827-3p, hsa-miR-4691-3p, hsa-miR-4524a-5p, hsa-miR-580-5p, hsa-miR-3156-5p, hsa-miR-493-5p, hsa-miR-6840-3p, hsa-miR-3688-3p, hsa-miR-4276, hsa-miR-1255a, hsa-miR-128-3p, hsa-miR-4710, hsa-miR-1224-3p, hsa-miR-6793-3p, hsa-miR-3682-5p, hsa-miR-520h, hsa-miR-497-3p, hsa-miR-576-3p, hsa-miR-4525, hsa-miR-5693, hsa-miR-122b-3p, hsa-let-7a-3p,
hsa-miR-548ba, hsa-miR-887-5p, hsa-miR-4801, hsa-miR-146a-3p, hsa-miR-33b-5p, hsa-miR-591, hsa-miR-34a-5p, hsa-miR-4277, hsa-miR-100-3p, hsa-miR-5091, hsa-miR-4659b-3p, hsa-miR-4666b, hsa-miR-1257, hsa-miR-208b-3p, hsa-miR-5194, hsa-miR-9-3p, hsa-miR-3144-5p, hsa-miR-6792-5p, hsa-miR-5699-3p, hsa-miR-616-5p, hsa-miR-3179, hsa-miR-6730-5p, hsa-miR-23a-5p, hsa-miR-29b-3p, hsa-miR-151b,
hsa-miR-4723-5p, hsa-miR-6872-3p, hsa-miR-559, hsa-miR-324-3p, hsa-miR-8052, hsa-miR-1261, hsa-miR-6741-3p, hsa-miR-100-5p, hsa-miR-548ak, hsa-miR-6074, hsa-miR-501-3p, hsa-miR-212-3p, hsa-miR-569, hsa-miR-3658, hsa-miR-523-5p, hsa-miR-3619-5p, hsa-miR-3606-3p, hsa-miR-4518, hsa-miR-3149, hsa-miR-548s, hsa-miR-548ai, hsa-miR-6762-3p, hsa-miR-6873-3p, hsa-miR-450b-5p, hsa-miR-4492,
hsa-miR-654-3p, hsa-miR-521, hsa-miR-298, hsa-miR-4650-3p, hsa-miR-4645-5p, hsa-miR-141-5p, hsa-miR-4472, hsa-miR-3150b-3p, hsa-miR-3153, hsa-miR-4632-5p, hsa-miR-335-3p, hsa-miR-6856-5p, hsa-miR-154-5p, hsa-miR-664b-3p, hsa-miR-8080, hsa-miR-6893-3p, hsa-miR-4757-3p, hsa-miR-4717-5p, hsa-miR-6826-3p, hsa-miR-143-3p, hsa-miR-3664-3p, hsa-miR-3160-5p, hsa-miR-4711-3p, hsa-miR-6722-3p, hsa-miR-7113-5p,
hsa-miR-6090, hsa-miR-4291, hsa-miR-503-5p, hsa-miR-323a-5p, hsa-miR-4680-5p, hsa-miR-151a-5p, hsa-miR-3622a-5p, hsa-miR-4790-3p, hsa-miR-4777-5p, hsa-miR-2277-3p, hsa-miR-5588-3p, hsa-miR-6824-3p, hsa-miR-138-2-3p, hsa-miR-7853-5p, hsa-miR-1909-5p, hsa-miR-8082, hsa-miR-4677-3p, hsa-miR-6846-3p, hsa-miR-6887-5p, hsa-miR-6790-5p, hsa-miR-625-3p, hsa-miR-651-3p, hsa-miR-3667-3p, hsa-miR-382-3p, hsa-miR-3121-5p,
hsa-miR-1306-5p, hsa-miR-4418, hsa-miR-761, hsa-miR-7852-3p, hsa-miR-513b-5p, hsa-miR-6883-5p, hsa-miR-6875-3p, hsa-miR-8059, hsa-miR-362-5p, hsa-miR-6813-5p, hsa-miR-6507-3p, hsa-miR-5701, hsa-miR-548e-5p, hsa-miR-708-5p, hsa-miR-509-3-5p, hsa-miR-1202, hsa-miR-3130-5p, hsa-miR-3185, hsa-miR-410-5p, hsa-miR-6811-3p, hsa-miR-200c-5p, hsa-miR-641, hsa-miR-34a-3p, hsa-miR-95-3p, hsa-miR-6499-5p,
hsa-miR-7162-3p, hsa-miR-20a-3p, hsa-miR-4721, hsa-miR-1587, hsa-miR-3163, hsa-miR-299-5p, hsa-miR-6500-3p, hsa-miR-644a, hsa-miR-938, hsa-miR-4256, hsa-miR-4327, hsa-miR-372-5p, hsa-miR-608, hsa-miR-5003-5p, hsa-miR-4722-5p, hsa-miR-1256, hsa-miR-3159, hsa-miR-222-3p, hsa-miR-8057, hsa-miR-4290, hsa-miR-216a-5p, hsa-miR-548d-3p, hsa-miR-6848-5p, hsa-miR-7152-3p, hsa-miR-544b,
hsa-miR-5010-5p, hsa-miR-4667-5p, hsa-miR-4483, hsa-miR-6783-3p, hsa-miR-6831-3p, hsa-miR-6769b-3p, hsa-miR-877-5p, hsa-miR-200b-3p, hsa-miR-1324, hsa-miR-503-3p, hsa-miR-223-3p, hsa-miR-4802-3p, hsa-miR-6848-3p, hsa-miR-1305, hsa-miR-3178, hsa-miR-3921, hsa-miR-766-5p, hsa-miR-4292, hsa-miR-6802-5p, hsa-miR-561-3p, hsa-miR-1193, hsa-miR-422a, hsa-miR-6716-3p, hsa-miR-6768-3p, hsa-miR-561-5p,
hsa-miR-6859-3p, hsa-miR-4521, hsa-miR-211-5p, hsa-miR-203b-3p, hsa-miR-5193, hsa-miR-1470, hsa-miR-4658, hsa-miR-3663-3p, hsa-miR-6751-3p, hsa-miR-525-5p, hsa-miR-6881-3p, hsa-miR-3144-3p, hsa-miR-4297, hsa-miR-3689c, hsa-miR-924, hsa-miR-6838-5p, hsa-miR-423-3p, hsa-miR-200c-3p, hsa-miR-891b, hsa-miR-4294, hsa-miR-518d-5p, hsa-miR-329-3p, hsa-miR-4675, hsa-miR-23b-3p, hsa-miR-6737-5p,
hsa-miR-2355-5p, hsa-miR-660-5p, hsa-miR-4451, hsa-miR-885-5p, hsa-miR-6761-5p, hsa-miR-1226-5p, hsa-miR-548ag, hsa-miR-1468-3p, hsa-miR-4435, hsa-miR-4760-3p, hsa-miR-520b-3p, hsa-miR-4775, hsa-miR-4490, hsa-miR-4295, hsa-miR-6885-5p, hsa-miR-1304-5p, hsa-miR-3182, hsa-miR-1276, hsa-miR-4426, hsa-miR-4511, hsa-miR-885-3p, hsa-miR-4488, hsa-miR-3189-5p, hsa-miR-520g-5p, hsa-miR-342-3p,
hsa-miR-1908-5p, hsa-miR-4743-3p, hsa-miR-6854-5p, hsa-miR-338-5p, hsa-miR-548i, hsa-miR-130b-5p, hsa-miR-7-2-3p, hsa-miR-4760-5p, hsa-miR-5694, hsa-miR-4766-5p, hsa-miR-3156-3p, hsa-miR-155-3p, hsa-miR-122b-5p, hsa-miR-2117, hsa-miR-7108-3p, hsa-miR-4425, hsa-miR-4309, hsa-miR-4796-3p, hsa-miR-4688, hsa-miR-19b-2-5p, hsa-miR-3187-5p, hsa-miR-506-5p, hsa-miR-3123, hsa-miR-3617-5p, hsa-miR-4662b,
hsa-miR-4485-5p, hsa-miR-574-3p, hsa-miR-4711-5p, hsa-miR-10b-3p, hsa-miR-486-3p, hsa-miR-1321, hsa-miR-939-5p, hsa-miR-7107-3p, hsa-miR-1243, hsa-miR-190b-5p, hsa-miR-374c-5p, hsa-miR-382-5p, hsa-miR-15a-5p, hsa-miR-4306, hsa-miR-4683, hsa-miR-5088-3p, hsa-miR-4648, hsa-miR-6775-3p, hsa-miR-5787, hsa-miR-5010-3p, hsa-miR-6758-3p, hsa-miR-4478, hsa-miR-1260b, hsa-miR-127-5p, hsa-miR-6841-5p,
hsa-miR-4799-3p, hsa-miR-498-5p, hsa-miR-3191-3p, hsa-miR-646, hsa-miR-6868-5p, hsa-miR-4694-3p, hsa-miR-19a-3p, hsa-miR-132-3p, hsa-miR-29a-5p, hsa-miR-4642, hsa-miR-1295b-5p, hsa-miR-922, hsa-miR-181b-2-3p, hsa-miR-6866-5p, hsa-miR-3196, hsa-miR-522-3p, hsa-miR-512-5p, hsa-let-7c-5p, hsa-miR-4726-5p, hsa-miR-4286, hsa-miR-548aj-5p, hsa-miR-6835-5p, hsa-miR-519d-3p, hsa-miR-6749-3p, hsa-miR-22-3p,
hsa-miR-6781-3p, hsa-miR-4789-3p, hsa-miR-661, hsa-miR-4432, hsa-miR-330-3p, hsa-miR-3914, hsa-miR-214-3p, hsa-miR-345-5p, hsa-miR-301a-5p, hsa-miR-5006-3p, hsa-miR-197-3p, hsa-miR-190a-3p, hsa-miR-29b-1-5p, hsa-miR-4713-5p, hsa-miR-1291, hsa-miR-1343-5p, hsa-miR-3134, hsa-miR-411-5p, hsa-miR-4477a, hsa-miR-532-5p, hsa-miR-3161, hsa-miR-376a-3p, hsa-miR-384, hsa-miR-670-3p, hsa-miR-7850-5p,
hsa-miR-4697-3p, hsa-miR-5704, hsa-miR-6851-5p, hsa-miR-4537, hsa-miR-196a-5p, hsa-miR-4278, hsa-miR-4296, hsa-miR-3617-3p, hsa-miR-4424, hsa-miR-30a-5p, hsa-miR-217-5p, hsa-miR-514b-5p, hsa-miR-519a-5p, hsa-miR-5186, hsa-miR-581, hsa-miR-196a-3p, hsa-miR-3615, hsa-miR-138-5p, hsa-miR-3680-3p, hsa-miR-301b-3p, hsa-miR-5681a, hsa-miR-4685-5p, hsa-miR-3678-5p, hsa-miR-3122, hsa-miR-5699-5p,
hsa-miR-610, hsa-miR-760, hsa-miR-4676-5p, hsa-miR-1207-5p, hsa-miR-4684-5p, hsa-miR-6779-3p, hsa-miR-6729-5p, hsa-miR-555, hsa-miR-6829-5p, hsa-miR-3176, hsa-miR-8078, hsa-miR-574-5p, hsa-miR-3157-5p, hsa-miR-4507, hsa-miR-4665-5p, hsa-miR-6770-5p, hsa-miR-4328, hsa-miR-4640-5p, hsa-miR-7849-3p, hsa-miR-4282, hsa-miR-7151-3p, hsa-miR-141-3p, hsa-miR-1825, hsa-miR-6513-3p, hsa-miR-3671,
hsa-miR-219b-3p, hsa-miR-593-3p, hsa-miR-635, hsa-miR-150-5p, hsa-miR-371a-3p, hsa-miR-26a-5p, hsa-miR-19a-5p, hsa-miR-6762-5p, hsa-miR-6835-3p, hsa-miR-8055, hsa-miR-518c-5p, hsa-miR-4493, hsa-miR-1238-3p, hsa-miR-4476, hsa-miR-511-3p, hsa-miR-6852-5p, hsa-miR-589-5p, hsa-miR-6871-3p, hsa-miR-6508-5p, hsa-miR-520e-3p, hsa-miR-3924, hsa-miR-6780a-5p, hsa-miR-6753-5p, hsa-miR-214-5p, hsa-miR-126-5p,
hsa-miR-193a-3p, hsa-miR-4649-3p, hsa-miR-181d-3p, hsa-miR-548j-5p, hsa-miR-6133, hsa-miR-3155a, hsa-miR-4720-5p, hsa-miR-5681b, hsa-miR-339-5p, hsa-miR-4652-5p, hsa-miR-4690-3p, hsa-miR-6842-5p, hsa-miR-4465, hsa-miR-6785-5p, hsa-miR-6809-5p, hsa-miR-4255, hsa-miR-365b-5p, hsa-miR-3691-5p, hsa-miR-4643, hsa-miR-6750-5p, hsa-miR-4773, hsa-miR-4326, hsa-miR-147a, hsa-miR-6726-5p, hsa-miR-4789-5p,
hsa-miR-5197-5p, hsa-miR-99a-5p, hsa-miR-6511a-3p, hsa-miR-1237-3p, hsa-miR-877-3p, hsa-miR-8061, hsa-miR-6828-3p, hsa-miR-30a-3p, hsa-miR-3199, hsa-miR-4779, hsa-miR-873-5p, hsa-miR-155-5p, hsa-miR-548h-3p, hsa-miR-1225-3p, hsa-miR-4522, hsa-miR-4530, hsa-miR-890, hsa-miR-376b-3p, hsa-miR-765, hsa-miR-3714, hsa-miR-4747-5p, hsa-miR-6744-5p, hsa-miR-4761-5p, hsa-miR-1287-5p, hsa-miR-632,
hsa-miR-575, hsa-miR-152-3p, hsa-miR-106b-3p, hsa-miR-4668-3p, hsa-miR-3147, hsa-miR-940, hsa-miR-3620-5p, hsa-miR-1296-5p, hsa-miR-570-3p, hsa-miR-19b-3p, hsa-miR-1288-3p, hsa-miR-135b-5p, hsa-miR-5093, hsa-miR-302b-3p, hsa-miR-6746-5p, hsa-miR-182-5p, hsa-miR-4659a-3p, hsa-miR-3674, hsa-miR-3940-3p, hsa-miR-3657, hsa-miR-588, hsa-miR-8067, hsa-miR-6807-5p, hsa-miR-6774-5p, hsa-miR-548e-3p,
hsa-miR-2053, hsa-miR-26b-5p, hsa-miR-2113, hsa-miR-618, hsa-miR-221-3p, hsa-miR-6831-5p, hsa-miR-5571-5p, hsa-miR-6738-5p, hsa-miR-3928-3p, hsa-miR-4715-5p, hsa-miR-497-5p, hsa-miR-4692, hsa-miR-6511b-3p, hsa-miR-4436b-5p, hsa-miR-6879-3p, hsa-miR-363-3p, hsa-miR-206, hsa-miR-1277-5p, hsa-miR-5584-3p, hsa-miR-6884-3p, hsa-miR-432-3p, hsa-miR-4531, hsa-miR-451a, hsa-miR-1233-3p, hsa-miR-28-3p,
hsa-miR-4755-5p, hsa-miR-24-2-5p, hsa-miR-656-3p, hsa-miR-3941, hsa-miR-509-5p, hsa-miR-650, hsa-miR-4446-3p, hsa-miR-376c-3p, hsa-miR-6764-3p, hsa-miR-187-5p, hsa-miR-106a-5p, hsa-miR-595, hsa-miR-643, hsa-miR-5582-3p, hsa-miR-515-5p, hsa-miR-7855-5p, hsa-miR-7843-3p, hsa-miR-6804-3p, hsa-miR-3689a-3p, hsa-miR-4772-5p, hsa-miR-519e-3p, hsa-miR-6759-3p, hsa-miR-3160-3p, hsa-miR-4693-5p, hsa-miR-6882-5p,
hsa-miR-6772-3p, hsa-miR-4251, hsa-miR-3127-3p, hsa-miR-6507-5p, hsa-let-7a-5p, hsa-miR-623, hsa-miR-3180, hsa-miR-449b-5p, hsa-miR-494-3p, hsa-miR-361-5p, hsa-miR-302d-5p, hsa-miR-188-5p, hsa-miR-6748-5p, hsa-miR-193a-5p, hsa-miR-572, hsa-miR-495-5p, hsa-miR-8063, hsa-miR-509-3p, hsa-miR-1286, hsa-miR-1273h-5p, hsa-miR-6805-5p, hsa-miR-4795-3p, hsa-miR-8053, hsa-miR-6751-5p, hsa-miR-128-2-5p,
hsa-miR-6734-5p, hsa-miR-3923, hsa-miR-6888-5p, hsa-miR-7851-3p, hsa-miR-4763-3p, hsa-miR-1322, hsa-miR-4764-3p, hsa-miR-7976, hsa-miR-93-3p, hsa-miR-3162-3p, hsa-miR-4273, hsa-miR-379-3p, hsa-miR-3167, hsa-miR-6763-5p, hsa-miR-3074-5p, hsa-miR-891a-3p, hsa-miR-205-5p, hsa-miR-1910-5p, hsa-miR-1264, hsa-miR-3659, hsa-miR-302f, hsa-miR-18b-5p, hsa-miR-3942-3p, hsa-miR-3128, hsa-miR-3975,
hsa-miR-374a-5p, hsa-miR-6799-5p, hsa-miR-1294, hsa-miR-545-5p, hsa-miR-628-5p, hsa-miR-4656, hsa-miR-194-3p, hsa-miR-542-3p, hsa-miR-766-3p, hsa-miR-340-5p, hsa-miR-6503-3p, hsa-miR-491-3p, hsa-miR-1-3p, hsa-miR-6752-5p, hsa-miR-3169, hsa-miR-6165, hsa-miR-374a-3p, hsa-miR-642a-3p, hsa-miR-8074, hsa-miR-6879-5p, hsa-miR-4633-5p, hsa-miR-26a-1-3p, hsa-miR-296-5p, hsa-miR-6810-5p, hsa-miR-3200-5p,
hsa-miR-5000-3p, hsa-miR-3190-3p, hsa-miR-378j, hsa-miR-2467-5p, hsa-miR-6832-3p, hsa-miR-1249-5p, hsa-miR-558, hsa-miR-6788-5p, hsa-miR-5690, hsa-miR-6757-5p, hsa-miR-4802-5p, hsa-miR-548g-5p, hsa-miR-30b-3p, hsa-miR-1301-3p, hsa-miR-145-3p, hsa-miR-5583-3p, hsa-miR-145-5p, hsa-miR-4682, hsa-miR-5189-5p, hsa-miR-500a-5p, hsa-miR-3622b-5p, hsa-miR-1915-3p, hsa-miR-6884-5p, hsa-miR-3614-5p, hsa-miR-92a-1-5p,
hsa-miR-4716-5p, hsa-miR-7112-3p, hsa-miR-515-3p, hsa-miR-4753-5p, hsa-miR-4691-5p, hsa-miR-4502, hsa-miR-584-3p, hsa-miR-93-5p, hsa-miR-133b, hsa-miR-6516-5p, hsa-miR-3616-3p, hsa-miR-4746-3p, hsa-miR-383-5p, hsa-miR-3606-5p, hsa-miR-199b-3p, hsa-miR-6815-3p, hsa-miR-6754-5p, hsa-miR-3152-3p, hsa-miR-300, hsa-miR-33b-3p, hsa-miR-519b-3p, hsa-miR-708-3p, hsa-miR-6889-3p, hsa-miR-6511a-5p, hsa-miR-876-5p,
hsa-miR-562, hsa-miR-888-5p, hsa-miR-5706, hsa-miR-655-3p, hsa-miR-3937, hsa-miR-4697-5p, hsa-miR-29a-3p, hsa-miR-603, hsa-miR-2115-5p, hsa-miR-125b-2-3p, hsa-miR-653-3p, hsa-miR-532-3p, hsa-miR-518a-5p, hsa-miR-7110-3p, hsa-miR-5191, hsa-miR-15b-5p, hsa-miR-527, hsa-miR-548g-3p, hsa-miR-513a-3p, hsa-miR-875-3p, hsa-miR-3622a-3p, hsa-miR-6781-5p, hsa-miR-4260, hsa-miR-331-3p, hsa-miR-504-5p,
hsa-miR-25-5p, hsa-miR-4689, hsa-miR-4704-3p, hsa-miR-6735-3p, hsa-miR-378a-3p, hsa-miR-140-5p, hsa-miR-4447, hsa-miR-340-3p, hsa-miR-4453, hsa-miR-5002-5p, hsa-miR-103a-3p, hsa-miR-615-5p, hsa-miR-4524b-5p, hsa-miR-2114-5p, hsa-miR-6890-3p, hsa-miR-216b-3p, hsa-miR-939-3p, hsa-miR-152-5p, hsa-miR-4708-3p, hsa-miR-548a-5p, hsa-miR-6866-3p, hsa-miR-5089-5p, hsa-miR-6876-5p, hsa-miR-5094, hsa-miR-411-3p,
hsa-miR-5003-3p, hsa-miR-548o-5p, hsa-miR-139-5p, hsa-miR-516b-5p, hsa-miR-6858-5p, hsa-miR-5009-3p, hsa-miR-1303, hsa-miR-1207-3p, hsa-miR-6718-5p, hsa-miR-153-5p, hsa-miR-192-5p, hsa-miR-1178-3p, hsa-miR-6803-5p, hsa-miR-7113-3p, hsa-miR-331-5p, hsa-miR-5047, hsa-miR-4639-3p, hsa-miR-297, hsa-miR-548z, hsa-miR-4793-3p, hsa-miR-6847-5p, hsa-miR-31-5p, hsa-miR-519d-5p, hsa-miR-3692-3p, hsa-miR-6892-3p,
hsa-miR-539-5p, hsa-miR-548au-3p, hsa-miR-4644, hsa-miR-6515-3p, hsa-miR-758-3p, hsa-miR-627-3p, hsa-miR-7160-5p, hsa-miR-6735-5p, hsa-miR-6771-5p, hsa-miR-4524a-3p, hsa-miR-4666a-3p, hsa-miR-548b-5p, hsa-miR-4714-5p, hsa-miR-520c-3p, hsa-miR-2114-3p, hsa-miR-183-3p, hsa-miR-892a, hsa-miR-4500, hsa-miR-188-3p, hsa-miR-583, hsa-miR-365b-3p, hsa-miR-4731-3p, hsa-miR-599, hsa-miR-5581-5p, hsa-miR-500b-5p,
hsa-miR-3662, hsa-miR-1972, hsa-miR-6124, hsa-let-7f-5p, hsa-miR-6756-5p, hsa-miR-1267, hsa-miR-125b-5p, hsa-miR-381-5p, hsa-miR-1827, hsa-miR-548ax, hsa-miR-548av-5p, hsa-miR-187-3p, hsa-miR-621, hsa-miR-6816-5p, hsa-miR-513c-3p, hsa-miR-769-5p, hsa-miR-769-3p, hsa-miR-891a-5p, hsa-miR-1263, hsa-miR-496, hsa-miR-4420, hsa-miR-513b-3p, hsa-miR-338-3p, hsa-miR-6878-5p, hsa-miR-642b-3p,
hsa-miR-4460, hsa-miR-130a-5p, hsa-miR-1248, hsa-miR-3668, hsa-miR-5590-3p, hsa-miR-3150a-3p, hsa-miR-4270, hsa-miR-4726-3p, hsa-miR-9-5p, hsa-miR-7843-5p, hsa-miR-6855-5p, hsa-miR-4770, hsa-miR-505-5p, hsa-miR-548at-5p, hsa-miR-361-3p, hsa-miR-101-5p, hsa-miR-1260a, hsa-miR-221-5p, hsa-miR-29c-3p, hsa-miR-514a-5p, hsa-miR-6851-3p, hsa-miR-586, hsa-miR-4329, hsa-let-7e-5p, hsa-miR-492,
hsa-miR-20b-3p, hsa-miR-18a-5p, hsa-miR-6504-3p, hsa-let-7b-5p, hsa-miR-499a-5p, hsa-miR-6801-3p, hsa-miR-501-5p, hsa-miR-508-3p, hsa-miR-4498, hsa-miR-6080, hsa-miR-4646-5p, hsa-miR-211-3p, hsa-miR-134-5p, hsa-miR-124-5p, hsa-miR-1236-3p, hsa-miR-32-3p, hsa-miR-3690, hsa-miR-191-5p, hsa-miR-758-5p, hsa-miR-3175, hsa-miR-151a-3p, hsa-miR-4795-5p, hsa-miR-20a-5p, hsa-miR-1-5p, hsa-miR-146a-5p,
hsa-miR-1911-3p, hsa-miR-1292-3p, hsa-miR-4263, hsa-miR-548au-5p, hsa-miR-6880-5p, hsa-miR-185-3p, hsa-miR-6732-5p, hsa-miR-450a-5p, hsa-miR-548bb-5p, hsa-miR-548j-3p, hsa-miR-4755-3p, hsa-miR-612, hsa-miR-3137, hsa-miR-935, hsa-miR-6783-5p, hsa-miR-1288-5p, hsa-miR-502-5p, hsa-miR-7114-5p, hsa-miR-6768-5p, hsa-miR-26a-2-3p, hsa-miR-4700-3p, hsa-miR-1234-3p, hsa-miR-4433a-3p, hsa-miR-548av-3p, hsa-miR-4289,
hsa-miR-362-3p, hsa-miR-6072, hsa-miR-367-3p, hsa-miR-4534, hsa-miR-4312, hsa-miR-4434, hsa-miR-4487, hsa-miR-342-5p, hsa-miR-5584-5p, hsa-miR-3679-5p, hsa-miR-6726-3p, hsa-miR-4505, hsa-miR-6127, hsa-miR-6733-3p, hsa-miR-381-3p, hsa-miR-548ac, hsa-miR-6728-3p, hsa-miR-184, hsa-miR-4252
